Organism: Aspergillus nidulans FGSC A4
Source: Gene Ontology annotations
Aspect: biological process
Evidence codes: IBA biological aspect of ancestor; IEA electronic annotation

Genes annotated directly (2):
- ANIA_08173 (IMPACT family protein): involved in, IBA
- cpcB (guanine nucleotide-binding protein subunit beta): involved in, IEA

GO term: GCN2-mediated signaling
A series of reactions in which a signal is passed on to downstream proteins within the cell via GCN2 (also known as EIF2AK4), an intracellular protein kinase that is activated by stress signals, such as amino acid starvation.
Identifier: GO:0140469
Synonyms: EIF2AK4-mediated signaling
Parent terms: is a integrated stress response signaling
